Organism: Homo sapiens
Source: Harmonizome dataset GeneSigDB Published Gene Signatures
Set type: PubMedID
Association: gene-PubMedID associations by PubMedID of publication reporting gene signature
Measurement: association by data aggregation

Genes (7):
- LRRC17 (leucine rich repeat containing 17)
- CST4 (cystatin S)
- ANKRD30A (ankyrin repeat domain 30A)
- TBC1D9 (TBC1 domain family member 9)
- GLYATL2 (glycine-N-acyltransferase like 2)
- COL3A1 (collagen type III alpha 1 chain)
- CLIC6 (CLIC family member 6)

Gene list: 20117289-Table2a
Study: PMID:20117289
Link: http://genesigdb.org/genesigdb/signaturedetail.jsp?signatureId=20117289-Table2a
